# O-methyltransferase activity

Organism: Candida albicans SC5314
Source: Gene Ontology annotations
Aspect: molecular function
Evidence codes: IBA biological aspect of ancestor; IEA electronic annotation

Catalysis of the transfer of a methyl group to the oxygen atom of an acceptor molecule.

Genes annotated directly (1):
- CAALFM_C704280CA (uncharacterized protein): enables, IEA; IBA

Further genes annotated to more specific terms (6):
CAALFM_C601120CA, CAALFM_C601130WA, CAALFM_C602250WA, CAALFM_CR08170CA, CAALFM_CR10260WA, SPB1

Identifier: GO:0008171
Parent terms: is a methyltransferase activity
Child terms with annotated genes: carboxyl-O-methyltransferase activity (3); RNA 2'-O-methyltransferase activity (3)
